# PMC6895612-EMMM-11-e10835-s005.xls-Overlap-Endogenous circ-CUX1 MS CUX1

Organism: Homo sapiens
Source: Enrichr library Rummagene transcription factors
Set type: gene sets mined from supplementary tables of open-access papers
Resource: https://rummagene.com/

Genes (155):
ACTN4, ADAR, ALB, AMOT, ATAD3A, ATAD3B, ATAD3C, ATP5F1A, BAG2, CANX, CBX5, CCAR2, CKB, CPSF1, CPSF6, CPSF7, CTTN, DAZAP1, DDX18, DDX21, DDX39A, DDX50, DHX15, DHX30, DHX9,
EEF2, EFTUD2, EIF2AK2, EIF4A1, EIF4B, ELAVL1, ENO1, EWSR1, FAM120A, FUBP1, FUBP3, FXR1, GSTP1, H1-5, H3C13, H3C14, H3C15, HMGB2, HNRNPA1, HNRNPA1L2, HNRNPA1L3, HNRNPA2B1, HNRNPA3, HNRNPC, HNRNPCL1,
HNRNPCL2, HNRNPCL4, HNRNPF, HNRNPH1, HNRNPH2, HNRNPK, HNRNPL, HNRNPM, HNRNPR, HNRNPUL1, HNRNPUL2, HSP90AA1, HSP90AA4P, HSP90AB1, HSP90AB3P, HSP90B1, HSP90B2P, HSPB1, HSPE1, IGF2BP1, IGF2BP2, IGF2BP3, IMPDH2, IRS4, KHSRP,
LARP1, LDHB, LMNA, LMNB1, LMO7, LYAR, MACROH2A2, MATR3, MOV10, MRM3, MRPL54, MYH9, NME1, NOP2, NOP56, NOP58, NUDT21, PCBP2, PDIA3, PDIA6, PGAM1, PGAM4, PGAM5, PGRMC1, PKM,
PLEC, PPIA, PRDX2, PRDX4, PRPF31, PRPF40A, PRPF8, PTBP1, PTBP3, RAE1, RALY, RBBP6, RBM10, RBM25, RBM39, RBM4, RBM45, RBMS1, RPL3, RPS11, RPS15A, RPS24, RPS27A, RPS3, RPS8,
RPS9, RRP12, RRP1B, RSL1D1, SF3A1, SF3B1, SF3B2, SF3B3, SF3B6, SNRNP200, SNRPA, SNRPD2, SSB, STRBP, SUGP2, SUPT16H, SYNCRIP, TARDBP, TCOF1, TIAL1, TOP2A, TRA2A, TRIM29, TUBA1C, U2AF2,
UBA1, YWHAB, YWHAE, ZCCHC3, ZFR

Study: PMC6895612
